Organism: Homo sapiens
Source: Rat Genome Database disease ontology annotations
Evidence codes: IAGP association of genotype and phenotype

Genes annotated directly (1):
- SPRY4 (sprouty RTK signaling antagonist 4): IAGP from ClinVar; IAGP from OMIM; IAGP from ClinVar PMID:23643382; 2 more

Disease: hypogonadotropic hypogonadism 17 with or without anosmia
A hypogonadotropic hypogonadism that has material basis in heterozygous mutation in the SPRY4 gene on chromosome 5q31, sometimes in association with mutations in other genes.
Identifier: DOID:0090079
Synonyms: HH17; SPRY4-related condition
Parent terms: is a autosomal dominant disease; is a hypogonadotropic hypogonadism; is a Olfaction Disorders
